Disease: Brunet-Wagner neurodevelopmental syndrome
Species: Rattus norvegicus
Database: Rat Genome Database disease ontology annotations
Description: An autosomal recessive intellectual developmental disorder characterized by infantile hypotonia and severely impaired development affecting both motor and cognitive skills that has material basis in homozygous or compound heterozygous mutation in the RBL2 gene on chromosome 16q12.
Identifier: DOID:0061126
Synonyms: BRUWAG
Parent terms: is a autosomal recessive intellectual developmental disorder; is a syndrome; is a Muscle Hypotonia
Evidence codes: ISO sequence orthology

Genes annotated directly (1):
- Rbl2 (RB transcriptional corepressor like 2): ISO from OMIM; ISO from ClinVar PMID:25741868
